Transcription factor: SALL4 (spalt like transcription factor 4)
Species: Homo sapiens
Database: ChEA3 tissue library, hematopoietic
Content: genes co-expressed with the factor in samples of this tissue

Co-expressed genes (300):
MOGAT3 STARD9 IL17RD GGT6 TRO CHST6 AC004074.4 TACC2 RPS3AP2 CA5A ZNF432 DRAXIN SLC24A2 AC073065.3 OR10A2 HAMP PIGR IQANK1 SCRG1 TCF23 ZNF843 RNF207 SLC29A4 SULT2A1 PCDHB1
ARPIN CTC-543D15.1 COLEC12 OR14L1 AC068831.11 P2RX5-TAX1BP3 OR2T4 TRPV3 CTD-2611O12.6 CGNL1 PDE4C FGF8 SLC28A2 LAMA1 GLB1L3 HAP1 BMPR1A KCNK3 Z97634.3 SSTR2 CCDC40 CFAP251 ZNF382 SCIN SPATA17
MCMDC2 ZNF793 LGI1 RP11-484L7.1 MANSC1 KSR2 PLA2G4C MYH7B KIR3DX1 RERG GJD2 NANOG RAPGEF4 RBM22P2 SHH FREM2 STRA6 POPDC1 PLPP2 PROM2 NPFFR1 ZNF713 TSPAN10 PRR27 RPL7P9
ZDHHC8BP PGBD5 GALR1 DCD CCDC38 HERC2P8 YWHAQP5 AC005281.1 GJC1 SIX3 CCDC27 USHBP1 MORN3 SLC30A2 FBXO27 PRKN MARCKSL1P2 ZFP14 HERC2P5 UNC45B RP11-848P1.7 RP11-231P20.2 SAMD5 RP11-337C18.4 ZFP42
CA6 TINCR SLC47A1 C3orf70 FFAR2 ADAM29 ITIH5 CACNB3 RIMS2 HMGB1P39 TLCD2 PTGR2 SLC7A14 MOBP LIPG FAM227A CFAP74 LCTL OPA3 ONECUT3 TNNT2 LRRC36 LASP1NB PRSS27 SRGAP3
ASGR1 BNIP3P28 SLC13A5 RPL13AP25 EML1 ADAMTS4 VENTXP4 RP11-229P13.2 TYRO3 SYP ASIC2 CMB9-22P13.1 SLC1A2 RPS3AP5 DNAL1 DACT3 TFAP4 GREB1 SLC19A4P RP11-129I12.3 FSD2 RPS3AP26 SEZ6 DENND2C MYO15A
AC009967.3 MTCYBP21 FER1L4 RP11-354K4.1 FUT2 LIN28A GTF2IRD1 BTBD7P1 SH2D3A MS4A10 HES2 VSTM4 MAS1 GALNT16 RP1-34L19.1 CYP3A43 MTND4P30 DMWD RP11-617J18.1 GHR A1BG CAMK2B PCDHGA8 KCTD19 ZNF462
ZNF674 ARHGAP8 TRMT10B ZBTB8B GIPR AC016712.1 SCN3B DYNC2LI1 GPLD1 ERN2 TMEM130 TPTE2P2 CTC-281F24.3 ESR2 ATP6V0D2 HFE RP11-2I17.1 RP11-628J14.1 WTIP RSPH10B2 RP1-296G17.3 FBXO48 RND2 SOWAHC SYNPO2L
CFAP221 HYKK CA14 VSTM2A FFAR4 RP11-568K15.2 ACBD7 SHE SLC1A6 SLC60A2P1 HSPA4L DUOX1 RP11-382D8.5 DENND2A LRIG2 KLC3 SYNE4 ACP7 DNAJC5B RPL7P23 BNIP3P37 CPAMD8 RPLP0P2 RBFOX3 CTRC
ST8SIA1 TSLIG3C RP1-278E11.3 LRRC74B EFCAB12 HUNK CCBE1 RP11-15G8.1 RP1-76C18.1 KCNMB4 MAST1 SPIRE2 SLC16A10 SOX13 RPL15P3 LGSN DTNA CTD-2192J16.15 FRG2 LDAF1 RP5-928E24.4 DOP1A SLC52A1 ZIM3 FAM74A4
CHDH HTR1B PPP1R13L ZNF483 LLNLF-187D8.1 IYD C2orf92 PCDHA4 EEF1A1P11 FITM2 TTC16 SHISAL2A ASB18 PAK3 LYPD4 MGAT4C COL27A1 FRMPD1 CYP1A2 AC137527.2 RP11-564H18.1 RP1-202I21.3 RPL7P6 ZNF774 CTB-147N14.7
RP11-153F5.2 FBLIM1 RP11-286N22.8 AC006335.10 RP11-529J17.5 FXYD6P3 RP11-627K11.5 RP11-17E15.1 AC063956.1 AC063956.2 AC005042.1 AC006499.9 AC007322.5 AC008622.1 AC008641.1 AC011380.1 AC012363.1 AC016734.1 AC018902.1 AC022210.1 AC026449.1 AC055866.1 AC069499.1 AC073130.2 AC091304.1
